Organism: Homo sapiens
Source: DGIdb

Targets (7):
- KDM4A (lysine demethylase 4A): DTC
- IDH1 (isocitrate dehydrogenase (NADP(+)) 1): DTC
- NOD2 (nucleotide binding oligomerization domain containing 2): DTC
- EHMT2 (euchromatic histone lysine methyltransferase 2): DTC
- ATXN2 (ataxin 2): DTC
- VDR (vitamin D receptor): DTC
- GMNN (geminin DNA replication inhibitor): DTC

Compound: CYCLOVALONE
